Cerebral Autosomal Recessive Arteriopathy with Subcortical Infarcts and Leukoencephalopathy
Homo sapiens, DisGeNET, all sources

UMLS: C1838577
Class: Disease or Syndrome

Score 0.3 or more (1):
HTRA1

Score below 0.1, mostly text-mined (6):
COL4A1, FN1, TGFB1, LTBP1, CTSA, SMG8
